Gene set: H4K91ac_H1 (part 1 of 2)
Species: Homo sapiens
Database: Harmonizome dataset Roadmap Epigenomics Histone Modification Site Profiles
Set type: histone modification site profile
Association: gene-histone modification site profile associations by modification of histone near gene in cell or tissue
Measurement: histone DNA-binding by ChIP-seq

Genes (3238):
CASD1, PPID, ANKRD39, LENG1, PBDC1, ARHGAP22, SEC22A, UPP1, TMPO, ARRDC1, LIN7B, ELOVL1, ZNF606, RNF182, APEX1, CASC3, CACNA2D1, MCEE, ARHGAP19, ZNF663P, CCDC97, NME1, NDFIP2, ABHD17B, DEDD2,
LMTK2, DHX8, FAM50B, POLH, PRPF38A, TCERG1, USP38, DDX46, DEDD, BCL7B, KCMF1, TM6SF2, ANKFY1, NDUFAF2, GAB2, SART3, HIGD1B, ACTA2, TMEM79, IRGQ, NSUN7, RETREG3, SNORD74, ZNF717, ABTB3,
CHEK2, DCPS, SULT1C2, TMEM168, SLTM, LCTL, IP6K2, CCT6B, LOC100288846, PNO1, COMMD10, MGME1, USP36, LPCAT2, PLBD2, CACNB3, LOC100128164, BRD1, ARHGAP5-AS1, DGUOK, GNG3, IQSEC2, TLCD1, SAE1, HPD,
AKAP8, EXOSC7, KDM2B, BRD8, NUDT19, NIN, WDR4, PIP5K1A, AKIRIN2, IRF6, MYPOP, PRKAR1A, TSC22D1, DDX41, CAMK4, SNORD96A, COL21A1, SH2B3, LSR, SETD1B, NDUFA6, DDX21, SEC11A, FAM163B, ZMAT5,
XXYLT1, FOSL1, CCDC107, KLHL22, COX5A, LAMTOR1, NKIRAS1, SLC6A15, ASF1A, KCNK4, KLHL26, ZBED8, SNORD48, GORAB, DERL2, CWC25, GMEB2, VAMP1, TAB1, HUNK, TYROBP, PUS1, TLL1, RECK, ZFP91,
GPR37, TSGA10, PTRHD1, BPHL, HDAC6, FST, LGALS12, SNORA57, TOMM5, JDP2, PWP1, EPM2AIP1, HNRNPA0, IGHMBP2, RFT1, SLC35F5, RABGAP1, SNORD59A, DISC1, TRIP11, RAB4B-EGLN2, LSM14A, USP14, CSRNP1, RASSF3,
NDUFC2-KCTD14, PMEL, WDR43, PSPH, SLC8A3, PITPNC1, DOCK2, MSI2, C5AR2, RAB5A, STAT1, RPL37, SEC22B, MTMR7, FBXL12, CBX1, TAGLN, MRPL14, NAA35, HECW2, MIR632, PLOD3, NIBAN1, TOR1AIP1, UBQLN1,
UGT8, TYW3, PPDPF, IVD, CBARP, CCDC25, NICN1, ATG2A, MAPKBP1, DHX29, SMIM13, LOC100130238, LPCAT3, CDC40, CCDC30, SLC22A3, USP12, CRIM1, HEMK1, CDK5, BABAM2, AFG3L1P, PIANP, SRA1, EBAG9,
RHBDD2, SARNP, CLDN19, HINT3, TRIM6-TRIM34, ORC5, GAR1, PWWP2A, CHCHD10, ZNF12, MYH6, ZNF274, DYNC2I2, FAM222B, B3GNT3, DHFR, ZDHHC20, HDAC3, NBR1, ERH, LINC00309, GPT2, C11orf86, MAPK9, UQCR10,
STARD7, THOC7, TMEM167A, ZNF793, CCDC69, UHRF2, MELK, ACAD11, NSRP1, EGFEM1P, TMEM209, PTAFR, PCYOX1, BCAM, KPNA6, SOD1, UBE2D3, MINDY4, SNHG10, PAFAH1B1, METAP2, QPCTL, ANAPC4, BRWD1-AS1, ZNF576,
ZNF672, CHCHD6, RPS16, PYCR2, CLN6, UCHL1, RPL22, PBK, VPS37C, CNPY2, C9orf43, SNX27, MIR3134, CHD6, TMT1B, LPAR4, TPI1, APP, HS3ST3B1, RSL24D1, INTS6, DAGLB, EIF4H, SLC25A36, CFAP20DC,
HARS2, MIR2110, MRPL3, PPM1L, RWDD2B, LYRM7, DSTYK, SH3RF2, KBTBD7, MED19, SMPDL3A, SEPHS2, MUC17, FBLN1, CXXC5, OSBPL8, PHF13, NFKB2, SNUPN, DSTN, MARCHF7, PAN3-AS1, PCYOX1L, SBK1, MCFD2,
GIPC1, PHF14, CBX2, ZNF546, TRPT1, MSH3, FIS1, PDCD7, ZC2HC1A, ARIH1, CDK4, TRIP13, CLHC1, ABCC4, NXN, KLHDC1, ISG20, CHCT1, PPIH, TMPRSS13, ENOPH1, ZKSCAN1, ZCRB1, CHKB, MGA,
ALKBH1, DOCK1, PTTG1, SHISA2, SLC44A3, TMEM68, PTGES3, KIAA0586, SERGEF, SLC6A17, DPY19L4, BTBD9, NAA15, CAPN13, COX7A2L, ESYT3, USP1, SUCO, RNF6, CCND1, RALA, RCHY1, BSDC1, THOC5, MIR4781,
ZFP64, AUNIP, PIM1, MEMO1, EXO5, HNRNPUL2, NIPSNAP2, ARHGAP27, AJAP1, PIGP, HELLS, CEP63, AHDC1, GTF2IRD1, MCM7, LOC100128288, LOC644656, ART3, COL24A1, CDC123, USP28, GFUS, PLPPR3, IPO7, ITGB8,
UBE2D2, CREB3, MIR135A2, FLJ42351, STEAP2, SNRPA, FBN2, MED17, RABGGTB, LOC145783, CDHR3, TXNDC17, NUDT5, ARFGEF2, PPY, UBE2Q2, PIGB, UPK3B, CPVL, ZNF638, YTHDF2, HECW1, MRPS9, F2, SPRTN,
NUP188, NEFH, PIK3R3, PTPRS, ERC1, PPP3CC, NUMBL, ARHGAP26, VPS37D, NAA30, RBM18, HS3ST3A1, PDF, AHSA1, SNRNP25, UQCC1, CREBBP, NAT14, GTPBP2, OBI1, TBC1D17, TTC3, ZNF582, YEATS4, DGCR6L,
RFC4, UBXN8, CSDC2, DEPDC1B, C10orf88, LOC100130451, CCDC174, HNRNPC, PSMD5, EEF1AKMT1, ARPP19, TSPYL1, GMPS, CAV3, DEGS1, HMCES, ADGRG6, VIPAS39, COXFA4, FLJ13224, SLC7A6, HSPA8, VAPA, MIR4277, POLR1C,
CRIP3, PDSS1, HSD17B12, NMT1, TM7SF3, TMEM128, GMPR2, SCNM1, TMEM129, ZNF101, IDE, ALG6, KLF4, MRPS5, EPSTI1, ABHD1, TERT, CNOT9, MIR195, SEMA5A, ODAD4, SPHK1, XBP1, PFAS, RIOK2,
GPR108, DUSP28, PGAP1, POLE3, SRSF7, TSNARE1, VWA8, LDLRAD3, GRPEL1, GRSF1, CRYL1, METTL25, EEF1G, DBR1, MRPS18C, RPS3A, ZNF830, LRRC58, DICER1, CNP, PTMS, PI4KB, HTR1B, SF3B3, IGF2BP2-AS1,
WDR11, CREB1, ZFP69B, DDHD1, AMDHD1, ZNF615, NUP214, DARS1, MYO1E, HNRNPUL2-BSCL2, CACNB1, JAK2, NDUFB8, SPCS1, REEP5, CCNB1, MYH7, RERE, FNBP4, MRPL36, MB21D2, CPSF2, SND1, RNPS1, DNAJC9,
DDOST, TASOR, MIR371B, LNPEP, BCRP3, TEX55, PPAN, LDAF1, BCAT2, IMPA2, PDP1, PHPT1, XRCC4, VTCN1, PELI2, POLI, CENPF, DNAJC10, NTN3, DHRS11, LSM1, SS18L2, SAFB2, TRIM37, UTP3,
QTGAL, MIR183, NAT10, BOLA1, DGKE, CR1, TOB2, VDAC3, CLCF1, PDIK1L, LINC03103, NUDT9, SCAF11, INKA2, PHF21B, SARS2, HSPE1-MOB4, NDUFA5, TBL1X, BAIAP2L2, SHISA5, COPS3, IARS1, SEC24A, LOC100287015,
ADGRL1, RABL3, FBXO24, ENOX1, RNF139, SIGLEC1, ZNF114, KCTD3, PRKCI, TIMM21, CCDC86, PPP1R3F, DMXL2, TMEM219, ADCY9, RTCA, TGFA, RAPGEF6, PBX3, RPS26, INTS4, SNORD12, FBXO8, SLC10A1, CAVIN1,
PCF11, NOD1, C2CD5, VPS45, CLSTN3, TRIM6, LRCH4, ACP1, SUPT7L, STOML2, TBC1D15, SLC7A6OS, ZNF687, ZNF318, GPR161, NSMCE1, GTF2H1, PTDSS1, SPTBN4, HENMT1, IVNS1ABP, RNF217-AS1, ATXN10, HILPDA, MTAP,
CUL4A, CNOT1, RENBP, SEL1L3, EXOSC1, TCIRG1, KIAA1143, UCP2, WDR55, HERPUD2, ZFP62, HEXA, MIR372, ZNF420, SEC62, MIR601, SENP1, RPL30, DHX9, VWA5B1, ST13, ANAPC1, DYNLT2B, GPAM, TRAIP,
ADAM17, GGA3, EFCAB6, LTA4H, TROAP, ITIH1, EIF2B5, RNF7, VAV2, TRIB2, PTPRK, PEG10, MYLK3, DCHS2, ACOT4, NFYB, SLC5A6, AGBL5, TMEM97, ZMYND19, OGDH, ENKD1, RNASEH1, XRN2, RPL35,
MYO3A, ANKRD50, NEFM, MIR142, CAP1, NLRP7, MRPL35, ZNF146, ZNF335, P3H4, WSB1, ZNF613, ZNF326, UNC5D, PABPC1L, THAP8, ZNF622, MAPK3, ZNF749, LYSMD1, RIOK1, ARHGEF9, NOP2, WDR82, DHPS,
LHFPL2, DCAF8, ZFP42, PKN2, PXT1, MIR4488, DYNC1LI2, EIF1AD, PRORP, SPOPL, PRKAA2, FGGY, TIMM13, KPTN, EIF5B, RAD50, NUDT6, AKR1A1, HARS1, STAT3, PANK1, SLC35E3, RRAGA, SUMF1, SFSWAP,
ZNF260, PTPN3, INPPL1, NIF3L1, SYT8, FAAH, KRIT1, TEX2, SNHG8, DKC1, SPRING1, PPIA, GABRD, AVPI1, NOP10, NUSAP1, TOMM20L, BLM, PKIB, DSG2, FKBP4, XPO5, MIR4784, ATP5PO, TSPAN11,
B4GALT1, CCT3, FLJ37035, ZNF623, PABIR1, UBE2I, C2orf68, ODR4, ZNF358, OXTR, DCAKD, LRIG1, PNISR, SLC35E4, STXBP4, RBMX, GATC, MTRFR, ARHGAP23, NGF, RAB10, B3GAT3, GBGT1, BARD1, ATP5MF,
MAPK1IP1L, PTCD2, ATG7, BCDIN3D, PSMA6, RAB17, RPL5, UBAP1, SPAG7, ZSCAN25, KDM1A, CETN3, PRICKLE1, LOC100289511, MIR636, SLIRP, PPAT, ZCCHC9, SLC39A9, LOC344967, ITFG1, C1orf74, FABP5, PALM2AKAP2, SMARCC1,
RNF111, CBLB, NBAS, ZNF394, ARID2, RBM12, MBNL1, MAF1, ONECUT1, CCDC142, MIR4522, FAM43A, STON1-GTF2A1L, EXOC6B, CCDC87, PRRC2C, PROM1, MRPL46, IQSEC1, TCAIM, FKBP15, PTPN13, RRP9, POLM, GPC4,
NCKAP1, DPM1, RUSC2, N4BP2, POLR2B, HELQ, LOC100129361, KNTC1, NCKIPSD, MAP4K4, RPAIN, EPHA4, FLVCR1-DT, MCRS1, STUM, C18ORF21, ZC3H10, PRKCG, ESPNL, ZNF184, ZNF397, SNHG7, CENPBD1P, TMEM9, TRMT44,
PROP1, SMCR8, ACOT1, PIRT, SRSF1, B3GNT7, MRPL17, HAUS6, MIR124-1, SFT2D1, LMBR1L, CCNA2, HACD2, CTSO, SPPL2B, DUSP3, NOL12, PLEKHO2, PCYT1A, LMTK3, CTNNB1, RAET1K, EXD1, DOCK11, HACD1,
KIF5B, C7orf33, TNFSF12-TNFSF13, GARS1, WDR83, RAB21, DNAJC27, FUBP1, GTF2I, CHERP, GNB1L, MRPS17, MIR4707, MIR3939, MRPS27, MDFIC, RASGEF1B, RPL37A, AURKA, BUD31, CXCL1, FLT3, KBTBD3, STRAP, MSI1,
PDIA3, C15orf61, NANOG, SLC44A1, PPBP, CNPY3, MIOS, EVC, SLC51A, EXOSC8, NUP62, BRK1, ZNF629, ZNF513, ATG4C, INO80, CCND3, MSANTD4, ANKIB1, CDC73, PANK2, PAICS, SFPQ, TAS1R1, ZNF366,
UTP23, LOC100507156, SNX3, SPPL2A, IRAK1BP1, UBLCP1, OXCT1, LRRC46, PRH1-PRR4, TOMM40L, NBL1, ATP6V1D, VWCE, ATCAY, DAZAP2, ZFP41, RAB4B, SELENOV, RYR3, WDFY3, HPSE, TSPAN12, RPL22L1, NEDD8-MDP1, LOC100288842,
PROSER1, NR1H3, PSMD14, MMAA, WDFY3-AS2, PSMD7, TMEM267, IFNGR2, ATAD1, ARPC4-TTLL3, HLTF, RASAL1, ERLIN2, PIGN, PLAC9, NAGLU, CDC14B, ZNF542P, NRBF2, ZMIZ2, LCN1, SDR39U1, BTN2A3P, YAE1, PET117,
PHTF1, TM2D1, ST7-AS1, MIR22HG, MIR4520-1, EIF3B, SFT2D3, PRR12, MIER2, NUDT12, CNN1, ZDHHC7, EIF3K, PRXL2A, ZKSCAN7, ETS2, ZNF653, FLI1, ELMOD3, FASTKD2, RRP36, FAM156A, TTC41P, APOA1, ZNF836,
RUFY2, SWI5, TYMS, PUM1, EXOC5, MRPS15, ARF6, RBM12B, AASDH, FASTKD4, MIR618, LOC148413, CALML3, PATL1, BCL2L11, SYVN1, DDX54, ZP2, FERMT2, GSTM4, HNRNPR, TSC22D2, SEC23B, GAPDH, CCT8,
LDLRAP1, NUP210, FBXO45, ORAI3, FGD6, MYL12B, DARS2, MAGED1, NECAB2, IRS2, MCM5, ACSF3, KRTCAP3, ANO5, SHKBP1, AMACR, ARHGDIA, UBE2QL1, PDE7A, RPS7, SIRAL2, VCP, FBXW4, TMEM63B, CEPT1,
SLC25A25, ATF6B, FUT1, CSNK1D, CHUK, SRY, C17orf75, NDUFB9, TRIM56, ACOT13, CACTIN, KLC2, PGBD2, MTHFD2L, CABYR, S1PR5, LOC286359, ANAPC15, C16orf95, SNRNP40, UBE2K, SLC25A24, THBS3, TGM3, CAP2,
HSCB, ALPG, MEAF6, PLPPR5, BRCA2, LLGL2, THEM6, IL17RE, ZWINT, CAPZA2, ESRRA, SLC22A17, SLC25A13, LRRC56, SNAP29, SCYL1, SLC25A10, GPBP1, IL17RC, SF3B1, ZSCAN31, SCNN1A, GGT7, MED9, LEPROT,
HMCN1, PRPF3, RECQL5, USF1, SLC27A2, LOC100131564, CBFB, ZNF667, CEP95, NCOR1, CNNM2, NSMCE4A, ZFYVE27, DNMT1, DENND6A, KATNA1, MAP2K6, RNU11, LDHB, ZNF317, RPAP2, ANKRD11, TTK, ARL8A, PC,
CIAO2B, RABEP2, UBAP2L, C6orf141, ELP1, AHSA2P, SMG5, F13A1, MICOS13, HACD4, STRIP2, THAP9, NBEAL2, MIR4429, LIN7C, ASNS, TAF6L, C7orf25, TMCO4, HOMER1, MTF2, OIP5-AS1, SOWAHC, RNFT2, FKBP8,
NEAT1, POC1A, SFXN1, CHMP4A, PRR13, RPP14, CEP57, SLC38A1, ARSD, PATJ, PGAP4, CSAD, FUT4, MIR1225, FNDC3A, ZDHHC14, DR1, METAP1, ANKK1, ZNF813, LDHA, FAM13B, EIF3D, MIR548AD, HERC4,
BTF3L4, SNX5, TFCP2, DICER1-AS1, ZNF780A, ALOX12P2, HSPA14, DDX51, CCL2, EIF4G3, TKT, CLEC10A, MAPKAPK5-AS1, ANKS1B, WASF1, TRPC4, PUS3, MRPL12, BAZ1B, CPAP, MYNN, NRDE2, C5orf34, FLCN, CDK2,
SCRIB, ATP8A1, ACHE, CTTN, CPNE8, TRIM17, CDC42, PNPO, NONO, FIGNL1, SLC6A9, ADK, CNOT8, TXLNA, AGPAT5, CAHM, USF2, SETX, CRYBG2, COP1, TOMM20, ZDHHC5, ASAH2B, RCN3, PHLPP1,
FANCG, PGRMC2, RAB18, ABHD4, LINC00526, FDXACB1, C1orf56, SNORD27, PIGV, RPL31, INAVA, SNHG11, NMRK1, SYNGR4, MSL2, GMCL1, CBLC, LOC100130093, PRR7, CDHR2, CWC22, RPL35A, ABI1, AVEN, ZNF649,
PSMA1, ACAT2, ELP3, HERC1, RSPH4A, PDCD1, TMEM59, TAF1B, ANKRD17, RCBTB2, JPH1, SLC19A2, NHLH2, HDHD2, HEXIM1, HSD17B14, ARHGEF3, LAMTOR5, TEX22, SERP1, NCAPG, NAA40, SNORD26, PRLR, TGM6,
ATP5MC3, PCNX4, RABAC1, LOC100505658, ARL15, CRADD, TPPP3, FAIM, ZBTB37, ZSCAN12, SUCLG2, ZNF655, ATG13, MMP16, TRMT11, PRIM1, MIR4694, ZNF566, TUBG1, AFG3L2, FGF21, GABRA5, CELSR2, OGG1, DNAAF10,
WAC, CMSS1, SNORD12B, TMEM138, USP10, PTPN5, MIMS1, RBM4, MIR520H, XKR8, PRKAB2, CHST14, TMEM216, TIGD7, ABI2, GNG2, RELL2, JPT1, SOX5, FBXO5, PPP2CA, LEPR, RSL1D1, GLT8D1, MOGAT3,
C1R, MIR3912, KPNB1, CENPV, IFNGR1, MKS1, MBTD1, PCNT, RBM14-RBM4, DOLK, WDR62, PLCH2, LSM3, RAB28, MED6, YARS2, POGZ, PRKAG1, ACSS3, TSG101, FOXA3, ATF1, SLC1A1, CLK1, MED20,
ARPC2, KATNAL1, HDLBP, ADRA2A, MED22, GGCT, SNU13, CFL1P1, TATDN1, CSTF3, TRIM22, INSYN2B, SPHK2, KIF20A, CCDC121, SNRPB, MYD88, ADAMTS20, EIF2A, KIF5C, SPTSSB, NEK7, EGF, OIP5, KPNA3,
DENND4B, MIR1908, DNAJC9-AS1, KMT5B, ABITRAM, TUBG2, PPP2R1A, TOLLIP, GYS1, CCN3, AMPD3, FAM184B, EGLN2, PITX1, CLCN2, ATP5MC2, TMEM272, DDX19B, RELCH, B3GNT4, RPLP1, ANKRD33, MTERF3, NAPB, GABARAPL1,
MANBA, LOC100499484, SS18, GPR27, TMEM186, ANAPC10, ALCAM, BCCIP, HELZ2, UBXN2A, ALDH3A2, ATRNL1, LDAH, DDX1, KCNJ11, FBXW2, ZBTB8A, MDK, KIF15, KAT7, ETF1, MIR4460, ERLIN1, TMEM187, VPS4B,
MTHFS, LRSAM1, AVIL, ARL6IP6, LRRC1, TRAM1L1, AK3, MIPOL1, ZNF544, NFYA, POFUT3, SMARCE1, ABCF2, PIAS1, FAM177B, GPR63, COQ9, MIR431, ZNF766, DCAF6, ATG10, ALG8, DCBLD2, COQ10A, COQ5,
G2E3, ANXA4, GANC, DBF4B, POLR1H, ATRAID, PMM2, PEX7, SNHG20, OSGEPL1, MIR3184, ZNHIT2, CRY1, ACTA1, CHST6, GDNF, YWHAG, L3MBTL1, HDHD5-AS1, RAD51AP1, ZIK1, CCM2L, CRYZ, SEPTIN7, TMEM260,
PPP1R15B, DCK, NDUFC2, TTL, UROS, RIOX1, TNRC6A, C3orf52, KIAA0753, ITM2B, PPP1CB, UBXN7, KIAA1328, MRPL21, TYW5, TRPM7, SOS2, MRPL33, ZCCHC7, E2F7, POFUT4, UBE2V2, TNFSF12, TDG, DLEU7,
NPM1, ORC6, FANCI, SPAG5, AAR2, FBXO42, JMJD4, ERI2, GLOD4, MACF1, MIR203B, PURB, LOH12CR2, MKLN1, SNX14, MEPE, ANXA7, NEU1, RBPJ, USP9X, DNA2, SSU72, ECHDC1, ZNF850, VASP,
MTBP, AIF1L, COPS6, SCARNA16, MAPK6, DHX35, DHX40, ZNF75A, LIN9, RNF4, HP1BP3, CCT6A2P, MCMDC2, CHRAC1, UBE2Z, GABPA, RPS20, MPZL2, TPGS2, NFASC, TMEM40, HMGXB3, ALS2, XRCC6, CD46,
ATF4, MGAT2, SRRM1, ARFIP2, PDP2, FAM149B1, AP1AR, SF3A2, METTL18, LOC100507373, SSB, STXBP6, ACP6, ZCCHC8, G3BP2, SETD1A, KLHL5, ZNF133, GUSBP11, PAK1IP1, DNAI4, MDH1B, ADAMTS12, SRL, SERTAD3,
ZNF507, BLTP3A, PDE12, S100A1, GALT, LIMA1, UBE3C, GTF2A1, LRPPRC, CMPK1, HCN4, SLC4A2, ATP5MK, ARHGAP19-SLIT1, ECRG4, CCT6A, CACFD1, NFAT5, SELENON, TBCEL, TTI1, RBM14, CH25H, MOB4, PLA2G12A,
SCAF4, ARID4B, ZFP30, SMC2, BAP1, COBL, SH3GL3, POLR2M, FUT9, BOLA3-DT, FAXDC2, PLEKHA5, H4C9, EPS15L1, TSPYL3, TELO2, TEDC2, TIFA, GPN2, MRPL13, MIR1538, SPAG16, MAP2K5, HADHA, RPL15
